Organism: Xenopus tropicalis
Source: Gene Ontology annotations
Aspect: biological process
Evidence codes: IBA biological aspect of ancestor; IEA electronic annotation; ISS sequence or structural similarity

Genes annotated directly (5):
- mcu (mitochondrial calcium uniporter): acts upstream of or within, ISS
- rcan1 (regulator of calcineurin 1): acts upstream of or within, IEA | involved in, IBA
- rcan2 (regulator of calcineurin 2): acts upstream of or within, IEA | involved in, IBA
- rcan3 (RCAN family member 3): acts upstream of or within, IEA
- tpcn2 (two pore segment channel 2): acts upstream of or within, IEA | involved in, IBA

Genes annotated directly: involved in, IBA (26):
- ppp1r9b (protein phosphatase 1 regulatory subunit 9B)
- cxcr4 (C-X-C motif chemokine receptor 4)
- LOC100491716 (C-C chemokine receptor type 3)
- ccr10 (C-C chemokine receptor type 10)
- agtr1 (angiotensin II receptor type 1)
- ccr9 (chemokine (C-C motif) receptor 9)
- ppp1r9a (protein phosphatase 1 regulatory subunit 9A)
- cxcr2 (C-X-C motif chemokine receptor 2)
- ccr8 (C-C chemokine receptor type 8)
- ackr4 (atypical chemokine receptor 4)
- ccr6 (chemokine (C-C motif) receptor 6)
- ksr2 (kinase suppressor of ras 2)
- rxfp4 (relaxin family peptide/INSL5 receptor 4)
- ccr3 (chemokine (C-C motif) receptor 3)
- bdkrb2 (bradykinin receptor B2)
- ppp1r9al (protein phosphatase 1 regulatory subunit 9A like)
- cxcr3 (C-X-C motif chemokine receptor 3)
- cxcr5 (C-X-C motif chemokine receptor 5)
- ccr7 (C-C motif chemokine receptor 7)
- aplnr (apelin receptor)
- ncald (neurocalcin delta)
- gpr25 (G protein-coupled receptor 25)
- ccr2 (chemokine (C-C motif) receptor 2)
- LOC101733812 (type-1 angiotensin II receptor)
- agtr2 (angiotensin II receptor type 2)
- p2ry11 (purinergic receptor P2Y, G-protein coupled, 11)

Further genes annotated to more specific terms (13):
atp2a2, casq1, casq2, fkbp1a, fkbp1b, nfat5, nfatc2, nfatc3, nfatc4, ppp3ca, ppp3cb, ppp3cc, ppp3r1

GO term: calcium-mediated signaling
Any intracellular signal transduction in which the signal is passed on within the cell via calcium ions.
Identifier: GO:0019722
Synonyms: calcium ion signaling; calcium signaling; calcium signalling; calcium-mediated signalling
Parent terms: is a intracellular signaling cassette
Child terms with annotated genes: regulation of cardiac muscle contraction by calcium ion signaling (4); regulation of skeletal muscle contraction by calcium ion signaling (1); calcineurin-mediated signaling (8)
